# autosomal dominant cerebellar ataxia, deafness and narcolepsy

Organism: Xenopus laevis
Source: Alliance of Genome Resources disease annotations
Evidence codes: IEA electronic annotation

An autosomal dominant cerebellar ataxia that is characterized by ataxia, sensorineal deafness, narcolepsy with cataplexy, and dementia, has material basis in mutation in the DNMT1 gene.

Associated genes (2):
- dnmt1.S (DNA methyltransferase 1 S homeolog): implicated via orthology, IEA based on DNMT1 (Hsa)
- dnmt1.L (DNA methyltransferase 1 L homeolog): implicated via orthology, IEA based on DNMT1 (Hsa)

Identifier: DOID:0050968
Synonyms: ADCADN; cerebellar ataxia, deafness, and narcolepsy
Parent terms: is a sensorineural hearing loss; is a autosomal dominant cerebellar ataxia; is a narcolepsy
